Gene list: antibody subcellular localization variant WBPhenotype:0001403
Species: Caenorhabditis elegans
Database: WormEnrichr library Phenotypes WormBase 2018
Set type: genes associated with a phenotype

Genes (65):
21ur-12960, ahsa-1, air-1, air-2, aph-1, arp-1, arx-2, arx-5, atl-1, bub-1, capg-1, car-1, cls-2, coh-3, daf-41, dnc-2, dpy-26, dpy-27, dpy-28, ect-2, epg-6, hcp-1, hcp-2, him-1, htp-3,
icp-1, klp-19, knl-1, let-92, M117.3, mel-28, met-2, mrg-1, ndc-80, nmy-2, npp-10, npp-2, npp-6, par-1, par-4, par-5, par-6, pbo-1, pph-5, rack-1, rad-51, rho-1, rpa-1, rpt-4, scc-2,
sdc-2, sdc-3, sec-16A.1, sti-1, sun-1, tfg-1, unc-45, unc-82, unc-94, vps-4, Y71F9AL.6, Y71H2AL.2, zen-4, zim-1, zyg-9
